# PD169476

Organism: Homo sapiens
Source: Probes & Drugs

Targets (19):
- PSMB3 (proteasome 20S subunit beta 3): biochemical pActivity 7.62
- PSMA8 (proteasome 20S subunit alpha 8): biochemical pActivity 7.62
- PSMB7 (proteasome 20S subunit beta 7): biochemical pActivity 7.62
- PSMA4 (proteasome 20S subunit alpha 4): biochemical pActivity 7.62
- PSMA5 (proteasome 20S subunit alpha 5): biochemical pActivity 7.62
- PSMB8 (proteasome 20S subunit beta 8): biochemical pActivity 7.62
- PSMB10 (proteasome 20S subunit beta 10): biochemical pActivity 7.62
- PSMA6 (proteasome 20S subunit alpha 6): biochemical pActivity 7.62
- PSMB4 (proteasome 20S subunit beta 4): biochemical pActivity 7.62
- PSMA7 (proteasome 20S subunit alpha 7): biochemical pActivity 7.62
- PSMB1 (proteasome 20S subunit beta 1): biochemical pActivity 7.62
- PSMB11 (proteasome subunit beta 11): biochemical pActivity 7.62
- PSMA3 (proteasome 20S subunit alpha 3): biochemical pActivity 7.62
- PSMA1 (proteasome 20S subunit alpha 1): biochemical pActivity 7.62
- PSMB6 (proteasome 20S subunit beta 6): biochemical pActivity 7.62
- PSMB2 (proteasome 20S subunit beta 2): covalent; biochemical pActivity 7.62
- PSMB5 (proteasome 20S subunit beta 5): biochemical pActivity 7.62
- PSMB9 (proteasome 20S subunit beta 9): biochemical pActivity 7.62
- PSMA2 (proteasome 20S subunit alpha 2): biochemical pActivity 7.62
